PD228622
Homo sapiens, Probes & Drugs

Targets (4):
- ALDH1A1 (aldehyde dehydrogenase 1 family member A1): biochemical pActivity 4.6
- GAA (alpha glucosidase): biochemical pActivity 4.5
- MAPT (microtubule associated protein tau): biochemical pActivity 4.9
- NPSR1 (neuropeptide S receptor 1): biochemical pActivity 4.5
